sulfite oxidase deficiency due to molybdenum cofactor deficiency type B1
Homo sapiens, GenCC gene-disease validity submissions

Identifier: MONDO:0009644

Genes (1):
- MOCS2 (molybdenum cofactor synthesis 2): moderate (autosomal recessive, Ambry Genetics); definitive (autosomal recessive, ClinGen) PMID:10053004 PMID:16021469; strong (autosomal recessive, Labcorp Genetics (formerly Invitae)) PMID:121180 PMID:10053004; definitive (autosomal recessive, G2P); 2 more
